Organism: Saccharomyces cerevisiae S288C
Source: Saccharomyces Genome Database phenotype annotations

Genes whose perturbation gives this phenotype (5):
- GUP1 (O-acyltransferase): null, systematic mutation set PMID:16251356
- BUR2 (Bur2p): null, systematic mutation set PMID:16251356
- DRS2 (aminophospholipid-translocating P4-type ATPase DRS2): null, systematic mutation set PMID:16251356
- DMO1 (Dmo1p): null, systematic mutation set PMID:16251356
- ATP1 (F1F0 ATP synthase subunit alpha): null, systematic mutation set PMID:16251356

Phenotype: small molecule transport: decreased (cholesterol)
Parent terms: is a small molecule transport: decreased
